Compounds and their targets, Probes & Drugs
Organism: Homo sapiens
Each line gives the genes, then the name.

CASP8 (biochemical pActivity 5.74); CASP1 (biochemical pActivity 7.26); CASP3 (biochemical pActivity 5.36) -> PD084040
CASP8 (biochemical pActivity 5.78); CASP1 (biochemical pActivity 5.74); CASP3 (biochemical pActivity 6.8) -> PD081327
CASP8 (biochemical pActivity 5.81); CASP1 (biochemical pActivity 8.15) -> PD082965
CASP8 (biochemical pActivity 6.04); CASP1 (biochemical pActivity 9.0) -> PD082548
CASP8 (biochemical pActivity 6.22); CASP1 (biochemical pActivity 8.3) -> PD081269
CASP8 (biochemical pActivity 6.26); CASP1 (biochemical pActivity 7.82) -> PD083867
CASP8 (biochemical pActivity 6.27); CASP1 (biochemical pActivity 7.89) -> PD081299
CASP8 (biochemical pActivity 6.33); CASP1 (biochemical pActivity 9.0); CASP3 (biochemical pActivity 5.95) -> PD082869
CASP8 (biochemical pActivity 6.37); CASP1 (biochemical pActivity 9.0) -> PD084364
CASP8 (biochemical pActivity 6.38); CASP1 (biochemical pActivity 7.4) -> PD084764
CASP8 (biochemical pActivity 6.42); CASP1 (biochemical pActivity 8.0) -> PD083982
CASP8 (biochemical pActivity 6.47); CASP3 (biochemical pActivity 5.74); CASP1 (biochemical pActivity 7.85) -> PD082496
CASP8 (biochemical pActivity 6.55); CASP1 (biochemical pActivity 9.0) -> PD081251
CASP8 (biochemical pActivity 6.61); CASP1 (biochemical pActivity 8.3) -> PD084575
CASP8 (biochemical pActivity 7.3); CASP1 (biochemical pActivity 9.0) -> PD080907
CASP8 (biochemical pActivity 8.36) -> CASPASE 8 INHIBITOR
CASP8 (inhibitor; covalent) -> MJN68390
CASP8 (inhibitor; covalent) -> PD193383
CASP8 (inhibitor; covalent) -> PD193433
CASP8 (inhibitor; covalent) -> PD194417
CASP8 (inhibitor; covalent) -> PD194419
CASP8 (inhibitor; covalent; biochemical pActivity 8.38); CASP9 (biochemical pActivity 7.46) -> Ac-?IETD-?CHO
CASP8 (inhibitor; drug target); CASP1 (modulator) -> NIVOCASAN
CASP9 (biochemical pActivity 7.14) -> Ac-LEHD-cmk
CASR -> BARIUM SULPHATE
CASR (agonist, allosteric modulator; biochemical pActivity 4.6; drug target) -> etelcalcetide
CASR (agonist; biochemical pActivity 5.2) -> gosicalcetide
CASR (allosteric modulator, antagonist; biochemical pActivity 6.65; cellular pActivity 6.84; drug target) -> RONACALERET
CASR (allosteric modulator; biochemical pActivity 6.4) -> calhex 231
CASR (allosteric modulator; biochemical pActivity 6.4; cellular pActivity 7.6) -> AC-265347
CASR (allosteric modulator; biochemical pActivity 7.1) -> SB-423562
CASR (allosteric modulator; biochemical pActivity 7.12; cellular pActivity 7.12) -> CaSR antagonist 18c
CASR (allosteric modulator; biochemical pActivity 7.39) -> (R)-2h [PMID:19625189]
CASR (allosteric modulator; biochemical pActivity 8.09) -> upacicalcet
CASR (allosteric modulator; biochemical pActivity 8.85) -> AXT-914
CASR (allosteric modulator; biochemical pActivity 8.9; cellular pActivity 8.36) -> ATF936
CASR (antagonist; biochemical pActivity 4.3; cellular pActivity 6.57) -> PD049600
CASR (antagonist; biochemical pActivity 5.3) -> PMID15300839C17
CASR (antagonist; biochemical pActivity 6.9) -> PMID15686947C(S)-3h
CASR (antagonist; biochemical pActivity 7.0) -> PD051298
